Organism: Rattus norvegicus
Source: Gene Ontology annotations
Aspect: biological process
Evidence codes: IEP expression pattern

Genes annotated directly (1):
- Cartpt (CART prepropeptide): involved in, IEP PMID:15138156

Further genes annotated to more specific terms (5):
Crhr1 Crhr2 Nr4a1 Nr4a2 Nr4a3

GO term: response to corticotropin-releasing hormone
Any process that results in a change in state or activity of a cell or an organism (in terms of movement, secretion, enzyme production, gene expression, etc.) as a result of a corticotropin-releasing hormone stimulus. Corticotropin-releasing hormone is a peptide hormone involved in the stress response.
Identifier: GO:0043435
Synonyms: response to corticoliberin stimulus; response to corticotropin-releasing factor stimulus; response to corticotropin-releasing hormone stimulus; response to CRF stimulus; response to CRH stimulus
Parent terms: is a response to peptide hormone
Child terms with annotated genes: cellular response to corticotropin-releasing hormone stimulus (5)
